Gene set: GOBP_VACUOLAR_LOCALIZATION
Species: Homo sapiens
Database: MSigDB 2026.2.Hs, GO biological process
Description: vacuolar localization
Exact source: GO:1990849

Members (77):
- LYN (LYN proto-oncogene, Src family tyrosine kinase)
- FES (FES proto-oncogene, tyrosine kinase)
- SNAPIN (SNAP associated protein)
- BORCS7 (BLOC-1 related complex subunit 7)
- FCER1A (Fc epsilon receptor Ia)
- GNAQ (G protein subunit alpha q)
- VPS33B (VPS33B late endosome and lysosome associated)
- PDPK1 (3-phosphoinositide dependent protein kinase 1)
- MAP6 (microtubule associated protein 6)
- MRGPRX2 (MAS related GPR family member X2)
- IGHE (immunoglobulin heavy constant epsilon)
- TFEB (transcription factor EB)
- BLOC1S2 (biogenesis of lysosomal organelles complex 1 subunit 2)
- PIP4P1 (phosphatidylinositol-4,5-bisphosphate 4-phosphatase 1)
- KIF5B (kinesin family member 5B)
- NDEL1 (nudE neurodevelopment protein 1 like 1)
- FLCN (folliculin)
- BORCS5 (BLOC-1 related complex subunit 5)
- ADORA3 (adenosine A3 receptor)
- RAB34 (RAB34, member RAS oncogene family)
- GPR15LG (G protein-coupled receptor 15 ligand)
- HPS6 (HPS6 biogenesis of lysosomal organelles complex 2 subunit 3)
- CD84 (CD84 molecule)
- APOLD1 (apolipoprotein L domain containing 1)
- KIT (KIT proto-oncogene, receptor tyrosine kinase)
- TAC1 (tachykinin precursor 1)
- RAB44 (RAB44, member RAS oncogene family)
- VPS33A (VPS33A core subunit of CORVET and HOPS complexes)
- BLOC1S1 (biogenesis of lysosomal organelles complex 1 subunit 1)
- NR4A3 (nuclear receptor subfamily 4 group A member 3)
- GRP (gastrin releasing peptide)
- TMEM106B (transmembrane protein 106B)
- PLEKHM2 (pleckstrin homology and RUN domain containing M2)
- KLC2 (kinesin light chain 2)
- TSLIG3A (tRNA splicing ligase complex subunit 3A)
- SPAG9 (sperm associated antigen 9)
- GNAI1 (G protein subunit alpha i1)
- CHGA (chromogranin A)
- SPHK2 (sphingosine kinase 2)
- BORCS8 (BLOC-1 related complex subunit 8)
- SLC18A2 (solute carrier family 18 member A2)
- HDAC6 (histone deacetylase 6)
- KXD1 (KxDL motif containing 1)
- BORCS6 (BLOC-1 related complex subunit 6)
- DEF8 (differentially expressed in FDCP 8 homolog)
- UNC13D (unc-13 homolog D)
- SCN11A (sodium voltage-gated channel alpha subunit 11)
- CLNK (cytokine dependent hematopoietic cell linker)
- SYTL4 (synaptotagmin like 4)
- PIK3CG (phosphatidylinositol-4,5-bisphosphate 3-kinase catalytic subunit gamma)
- SNX4 (sorting nexin 4)
- FGR (FGR proto-oncogene, Src family tyrosine kinase)
- PLA2G3 (phospholipase A2 group III)
- CBL (Cbl proto-oncogene)
- RNF167 (ring finger protein 167)
- RAC2 (Rac family small GTPase 2)
- VAMP7 (vesicle associated membrane protein 7)
- RAB3A (RAB3A, member RAS oncogene family)
- PLEKHM1 (pleckstrin homology and RUN domain containing M1)
- BTK (Bruton tyrosine kinase)
- SNAP23 (synaptosome associated protein 23)
- FERRY3 (FERRY endosomal RAB5 effector complex subunit 3)
- GATA2 (GATA binding protein 2)
- STXBP2 (syntaxin binding protein 2)
- LAMTOR1 (late endosomal/lysosomal adaptor, MAPK and MTOR activator 1)
- STXBP1 (syntaxin binding protein 1)
- PIK3CD (phosphatidylinositol-4,5-bisphosphate 3-kinase catalytic subunit delta)
- MILR1 (mast cell immunoglobulin like receptor 1)
- CD300A (CD300a molecule)
- MYH9 (myosin heavy chain 9)
- GAB2 (GRB2 associated binding protein 2)
- ADGRE2 (adhesion G protein-coupled receptor E2)
- VAMP8 (vesicle associated membrane protein 8)
- GATA1 (GATA binding protein 1)
- ARL8B (ARF like GTPase 8B)
- S100A13 (S100 calcium binding protein A13)
- LGALS9 (galectin 9)
